Set: Conjugated Hyperbilirubinemia
Species: Homo sapiens
Database: Harmonizome dataset DisGeNET Gene-Disease Associations
Link: https://www.disgenet.org/browser/0/1/0/C0268307
Set type: disease
Association: gene-disease associations curated from genetic association studies
Measurement: genetic association by data aggregation from genome-wide association and other genetic association studies

Genes (32):
ABCB11, ABCC1, ABCC2, ABCC6, ABO, ATP11C, ATP8B1, CARD9, GGTLC1, GLRX5, GPC1, GPT, IL12A, IL12RB1, IRF5, KLHL1, LOC102724197, MMEL1, POU2AF1, S100A12, SLC17A5, SLC25A13, SLC2A1, SLCO1B1, SLCO1B3,
SPIB, SYCE1L, TFAM, TNFSF15, TNPO3, VIPAS39, VPS33B
